Gene list: hyperglycemia
Species: Homo sapiens
Database: Harmonizome dataset HPO Gene-Disease Associations
Link: http://compbio.charite.de/hpoweb/showterm?id=HP:0003074
Set type: phenotype
Association: gene-phenotype associations by mapping disease genes to disease phenotypes
Measurement: association by data aggregation

Genes (17):
LRPPRC, GATA6, GYS2, GCK, ABCC8, ZFP57, HNF1A, LMNA, RFX6, INSR, ZMPSTE24, PPARG, GLI3, INS, KCNJ11, PPP1R3A, PIK3R1
